Organism: Homo sapiens
Source: ChEA3 tissue library, breast
Content: genes co-expressed with the factor in samples of this tissue

Co-expressed genes (300):
RP11-113I24.1, SYT14, CNKSR2, MYOG, UBTFL9, PTGIR, PPM1N, ERCC4, RNASEH2B, BCDIN3D, CELF4, PCNX2, WNT3, DCUN1D3, GPR85, GRM3, RP11-43P5.1, LRRC37A, MTHFD2P1, ZNF527, GABBR2, EFR3B, SCUBE1, PAK3, ZNF578,
SENP2, TRIM72, PGBD4, PDGFA, TTC39C, TOX4, KIAA1210, GPLD1, FAM76A, ELAVL3, TIMM50, TIAL1, SLX4IP, CTD-2369P2.10, B3GALT1, LRTM1, ZNF70, RPGRIP1, DAW1, SUZ12P1, AC091493.1, ZSWIM1, HMGN1P14, RIC8B, EMX2,
MIA2, KLLN, SLC30A7, PCDHB1, ANKS1B, SRGAP2B, CCBE1, SULT1A1, ETFBKMT, ZC2HC1C, TTLL5, COLEC12, FGF8, HNRNPA1P54, LANCL3, ZNF333, ENOX1, SDC3, RP11-93O17.2, MINAR2, AC073055.2, LMO3, ALG14, RNF150, TRIM38,
DPP6, SPATA4, LCOR, FMR1, CACNA1A, GPALPP1, GBP1P1, STK33P1, MCOLN3, TNFRSF13C, MON1B, CELF5, SLC30A4, SLC3A1, ZNF268, RPS3AP46, ZNF688, FAM110B, GSTT4, ABC7-42418200C9.1, PPIL6, CHST5, RSRC1, RPGRIP1L, STXBP4,
COA6, CDH6, MIR9-1HG, RP5-994D16.11, PPIE, GPATCH2, BROX, GPR35, HIF3A, CCR4, TSPY23P, RAB2B, ACVR2B, PDE11A, RP4-569D19.5, FBXL18, OPRK1, MIR1915HG, IL5RA, DPF3, DR1, CEBPZOS, CTSLP2, ZNF736P3Y, TBR1,
AC006509.7, GCM1, RP11-324F21.1, MARK2P11, ZNF462, SHOX, ARID3A, ZNF506, BCORP1, SIAE, TSPY5P, ZNF26, AC006335.6, SLC60A2P1, CYCSP35, TSPY12P, NTNG1, MRPS23, AC010141.6, TRIM41, NDUFB4P7, RBMY2YP, CNGB1, ST8SIA1, MCRIP2P2,
LL22NC03-23C6.15, ZSCAN5A, PIAS2, AC007322.7, RP11-24B13.2, C10orf67, SPATA17, FBXO48, NIFKP4, RP4-562D20.2, RHD, GRIA4, PPARA, ZNF100, RP11-654C22.1, FGF18, RP11-157B13.1, RP11-157B13.14, BAG4, RAD54L2, FOXP2, HTATSF1P1, RP11-15B24.5, SFI1, SCLY,
MYO9A, DLX6, RP11-473P24.2, HAUS5, MYO3B, DZANK1, SLC25A48, ZNF414, ZNF66, USP9YP9, AC008914.1, YIPF4, NDP, CDKL1, ZNF286B, C16orf54, FKBP9P1, RP5-928E24.4, ZNF886P, KCNJ15, NEFLP1, H3P41, AC005626.3, AC004945.1, AMER3,
GRAMD4P3, LINC02898, FABP5P3, BTBD7P1, AC000367.1, RP11-373F14.2, ZNF546, POU2F1, LLNLF-187D8.1, FANK1, ELOA3P, ZC3H11D, RP11-393I23.3, SHISA9, FBXL17, LILRB1, ZNF200, COX6B1P7, SYCP3, AL139333.1, SAG, AC008686.1, RANP2, RP11-154D6.2, ISCUP1,
ARHGAP22, SELENOWP1, RBPJ, ABHD1, TCF21, NHLRC2, RP11-213N20.1, ZNF284, MUCL3, TRIM60P11Y, PRSS40A, MRO, RP1-274L7.4, SRGAP1, IYD, C4orf36, OAZ2, DISP2, OFD1P16Y, PDLIM2, XKR4, RP5-1000K24.2, RP11-377K22.2, FAM169BP, AC073476.1,
TSPY22P, KCNMB1, L2HGDH, FHIT, IGLJ5, FAM106A, WDR36, NUDT6, FPGT-TNNI3K, SERAC1, CNR2, NPM1P32, OSBPL6, CCNDBP1, BTG4P1, SAMD14, TSPY17P, AP000567.27, RP11-844G16.1, COL19A1, SLC4A1, MTND1P12, ZNF99, USP9YP12, RP4-655C5.7,
CDC27P3, NOX4, CEP152, RP11-108F14.1, KRASP1, CDKL5, SLC24A2, RP11-109F19.1, RP11-350G24.2, GDPGP1, ACYP2, PRR3, DAAM1, RP11-160K17.1, RIC3, SPP2, RP11-31A23.1, FAM184B, MTND3P3, BTBD9, TPRXL, FFAR2, RP11-822P1.1, EML6, PXYLP1

Transcription factor: ZNF280B (zinc finger protein 280B)
